Organism: Sus scrofa
Source: Gene Ontology annotations
Aspect: biological process
Evidence codes: IBA biological aspect of ancestor; IEA electronic annotation; ISS sequence or structural similarity

Genes annotated directly (5):
- CLCF1 (cardiotrophin like cytokine factor 1): involved in, IBA; IEA
- GPR183 (G protein-coupled receptor 183): involved in, IBA; IEA
- MEF2C (myocyte enhancer factor 2C): involved in, ISS
- TFRC (transferrin receptor): involved in, IEA; ISS
- TLR9 (toll like receptor 9): involved in, ISS; IEA

Genes annotated directly: involved in, IEA (10):
KDSR, CD81, MIF, IRS2, CD74, NFATC2, PTPRC, EPHB2, LOC100158069, CD320

Genes annotated directly: involved in, IBA (4):
- CD38 (CD38 molecule)
- SASH3 (SAM and SH3 domain containing 3)
- TNFRSF13C (TNF receptor superfamily member 13C)
- TNFSF13 (TNF superfamily member 13)

GO term: positive regulation of B cell proliferation
Any process that activates or increases the rate or extent of B cell proliferation.
Identifier: GO:0030890
Synonyms: positive regulation of B lymphocyte proliferation; positive regulation of B-cell proliferation; positive regulation of B-lymphocyte proliferation; up regulation of B cell proliferation; up-regulation of B cell proliferation; upregulation of B cell proliferation
Parent terms: is a regulation of B cell proliferation; is a positive regulation of lymphocyte proliferation; is a positive regulation of B cell activation
Regulates: positively regulates B cell proliferation
